# HP_ABNORMAL_MEAN_CORPUSCULAR_HEMOGLOBIN_CONCENTRATION

Organism: Homo sapiens
Source: MSigDB 2026.2.Hs, Human Phenotype Ontology

Abnormal mean corpuscular hemoglobin concentration. A deviation from the normal range of the average amount of hemoglobin per red blood cell (27 to 31 picograms/cell). A reduced mean corpuscular hemoglobin (MCH) may indicate a hypochromic anemia, but the MCH may be normal if both the total hemoglobin and the red blood cell count are reduced. []

Members (25):
- AARS1 (alanyl-tRNA synthetase 1)
- ANK1 (ankyrin 1)
- CARS1 (cysteinyl-tRNA synthetase 1)
- CD46 (CD46 molecule)
- CFH (complement factor H)
- CFI (complement factor I)
- COPZ1 (coat protein complex I subunit zeta 1)
- DBR1 (debranching RNA lariats 1)
- EPB42 (erythrocyte membrane protein band 4.2)
- ERCC2 (ERCC excision repair 2, TFIIH core complex helicase subunit)
- ERCC3 (ERCC excision repair 3, TFIIH core complex helicase subunit)
- GTF2E2 (general transcription factor IIE subunit 2)
- GTF2H5 (general transcription factor IIH subunit 5)
- HBB (hemoglobin subunit beta)
- HELLPAR (HELLP associated long non-coding RNA)
- KCNN4 (potassium calcium-activated channel subfamily N member 4)
- KLF1 (KLF transcription factor 1)
- MPLKIP (M-phase specific PLK1 interacting protein)
- PIEZO1 (piezo type mechanosensitive ion channel component 1 (Er blood group))
- RHAG (Rh associated glycoprotein)
- RNF113A (ring finger protein 113A)
- SLC4A1 (solute carrier family 4 member 1 (Diego blood group))
- SPTA1 (spectrin alpha, erythrocytic 1)
- SPTB (spectrin beta, erythrocytic)
- TARS1 (threonyl-tRNA synthetase 1)

Exact source: HP:0025546
